# auxotrophy (beta-alanine)

Organism: Saccharomyces cerevisiae S288C
Source: Saccharomyces Genome Database phenotype annotations

Genes whose perturbation gives this phenotype (6):
- ALD2 (aldehyde dehydrogenase (NAD(+)) ALD2): null, classical genetics PMID:12586697
- FMS1 (polyamine oxidase): null, classical genetics, media lacking polyamines PMID:11154694
- SPE1 (ornithine decarboxylase SPE1): null, classical genetics, media lacking polyamines PMID:11154694
- SPE2 (adenosylmethionine decarboxylase SPE2): null, classical genetics, media lacking polyamines PMID:11154694
- SPE3 (spermidine synthase): null, classical genetics, media lacking polyamines PMID:11154694
- SPE4 (spermine synthase): null, classical genetics, media lacking polyamines PMID:11154694

Parent terms: is a auxotrophy
